Organism: Homo sapiens
Source: miEAA, MNDR precursor

microRNAs (18):
- hsa-mir-1180
- hsa-mir-1236
- hsa-mir-1247
- hsa-mir-1287
- hsa-mir-511
- hsa-mir-545
- hsa-mir-582
- hsa-mir-589
- hsa-mir-600
- hsa-mir-611
- hsa-mir-619
- hsa-mir-627
- hsa-mir-635
- hsa-mir-641
- hsa-mir-654
- hsa-mir-662
- hsa-mir-769
- hsa-mir-935

microRNA set: Giant cell tumors
